Delta24(24-1) sterol reductase activity
Arabidopsis thaliana, Gene Ontology annotations

Catalysis of the reaction: ergosterol + NADP+ = ergosta-5,7,22,24(24(1))-tetraen-3beta-ol + H+ + NADPH.

Identifier: GO:0000246
Synonyms: D24(24-1)-sterol reductase activity; sterol delta-24(28) methylene reductase activity; sterol delta-24(28) reductase activity
Parent terms: is a oxidoreductase activity, acting on the CH-CH group of donors, NAD or NADP as acceptor
Aspect: molecular function
Evidence codes: IBA biological aspect of ancestor

Genes annotated directly (1):
- DWF1 (cell elongation protein / DWARF1 / DIMINUTO (DIM)): enables, IBA
